# PDPR

Organism: Homo sapiens
Source: Enrichr library BioPlex 2017
Set type: proteins that physically interact with the named protein or belong to its complex
Resource: http://bioplex.hms.harvard.edu/

Genes (15):
- ACSM5 (acyl-CoA synthetase medium chain family member 5)
- ARHGEF26 (Rho guanine nucleotide exchange factor 26)
- ATP5PB (ATP synthase peripheral stalk-membrane subunit b)
- BPNT1 (3'(2'), 5'-bisphosphate nucleotidase 1)
- DKKL1 (dickkopf like acrosomal protein 1)
- GATC (glutamyl-tRNA amidotransferase subunit C)
- NDUFS7 (NADH:ubiquinone oxidoreductase core subunit S7)
- NIT1 (nitrilase 1)
- PCMT1 (protein-L-isoaspartate (D-aspartate) O-methyltransferase)
- PSG8 (pregnancy specific beta-1-glycoprotein 8)
- RARS2 (arginyl-tRNA synthetase 2, mitochondrial)
- SDHB (succinate dehydrogenase complex iron sulfur subunit B)
- TRMT1 (tRNA methyltransferase 1)
- TSC22D4 (TSC22 domain family member 4)
- TSPYL6 (TSPY like 6)
